translation initiation factor activity
Candida tropicalis MYA-3404, Gene Ontology annotations

Functions in the initiation of ribosome-mediated translation of mRNA into a polypeptide.

Identifier: GO:0003743
Parent terms: is a translation factor activity
Aspect: molecular function
Evidence codes: IEA electronic annotation

Genes annotated directly: enables, IEA (13):
CTRG_00071 CTRG_00380 TIF5 SUI1 CTRG_06047 NIP1 CTRG_04596 SUI2 TIF11 PRT1 IFM1 FUN12 SUI3
